# solute:inorganic anion antiporter activity

Organism: Sus scrofa
Source: Gene Ontology annotations
Aspect: molecular function
Evidence codes: IEA electronic annotation; ISS sequence or structural similarity

Enables the transfer of a solute or solutes from one side of a membrane to the other according to the reaction: inorganic anion(out) + solute(in) = inorganic anion (in) + solute(out).

Genes annotated directly (1):
- SLC22A6 (solute carrier family 22 member 6): enables, IEA; ISS

Genes annotated directly: enables, IEA (16):
- SLC22A11 (solute carrier family 22 member 11)
- SLC25A30 (solute carrier family 25 member 30)
- SLC26A1 (solute carrier family 26 member 1)
- SLC26A2 (solute carrier family 26 member 2)
- SLC26A6 (solute carrier family 26 member 6)
- SLC26A9 (solute carrier family 26 member 9)
- SLC4A1 (solute carrier family 4 member 1)
- SLC4A10 (solute carrier family 4 member 10)
- SLC4A11 (solute carrier family 4 member 11)
- SLC4A2 (solute carrier family 4 member 2)
- SLC4A3 (solute carrier family 4 member 3)
- SLC4A4 (solute carrier family 4 member 4)
- SLC4A5 (solute carrier family 4 member 5)
- SLC4A7 (solute carrier family 4 member 7)
- SLC4A8 (solute carrier family 4 member 8)
- SLC4A9 (solute carrier family 4 member 9)

Further genes annotated to more specific terms (14):
CLCN3 CLCN7 SLC25A23 SLC25A24 SLC25A41 SLC26A11 SLC26A3 SLC26A4 SLC26A5 SLC26A7 SLC26A8 SLC37A1 SLC37A2 SLC37A4

Identifier: GO:0005452
Synonyms: inorganic anion exchanger activity
Parent terms: is a antiporter activity
Child terms with annotated genes: organophosphate:phosphate antiporter activity (6); sulfate:bicarbonate antiporter activity (1); chloride:proton antiporter activity (2); chloride:bicarbonate antiporter activity (16); sulfate:chloride antiporter activity (1)
